Factor: E2f1 (E2F transcription factor 1)
Species: Mus musculus
Database: ChIP-Atlas target genes
Method: ChIP-seq peaks within 1 kb of the transcription start site, averaged over public experiments; at most 1,000 genes are listed

Genes ranked by mean peak score (1000):
Erdr1x, Phc1, Phf10, Srsf6, Sox2, Dnajb14, Odc1, Ppia, Mcl1, H4c14, Trim28, Slc7a5, Mknk2, Utp4, Derpc, Chtf8, G3bp1, Hnrnpab, Trim59, H4c1, H3c1, Tuba1b, H2ax, Hspe1, Hspd1,
Smarcad1, Wdr76, Mfap1a, Pcbp1, Eif5, Uba52, H2bc12, H2ac12, Klf4, Rpl32, Nucks1, Cnot6, H2az2, Hmgb2, Ccne1, Nop58, Fam169a, Hnrnpa3, Rev1, Tmpo, Hmgn2, Polr2m, Ptms, Ubr5, Banp,
Klf2, Rps19, Rif1, Rnf19b, Top2a, Actg1, Zfp532, Enah, Tle4, H3c13, H2bc18, H2bc15, H2ac15, Spg7, Snx5, Pim3, Mgme1, Dgcr8, Rps20, Exosc6, Ywhah, Anapc11, Alyref, Klf9, Hnrnpa0,
Raly, Rpsa, Gars1, Noct, Pclaf, Ttc32, Marcksl1, Ezh2, Nap1l1, Psmc4, Uri1, Asxl1, N4bp1, Wtap, Tcf3, Trim71, H3c8, Mcm3, Cdk1, Sfpq, Kbtbd2, Enc1, Pom121, Rmi2, Tcf19,
Cchcr1, H1f10, Zc3h6, Spry2, Epop, Etv5, Mat2a, Klf3, Tfdp1, Rybp, Ccnyl1, Hmga1b, Hmga1, H3c2, Prdm10, Calm2, H2bc11, H2ac11, H2bc6, Ddx59, Zfp710, Vegfc, Ybx3, Ubxn6, Hdgfl2,
Cirbp, H2az1, Ctnnb1, Maz, Fbxl3, Pds5a, Get4, Slc39a10, Sirt1, Irf2bp1, Sbk1, Prrc2a, Rps3a1, Srsf2, Mfsd11, Mdc1, H3c3, Gtf2a1, Srsf10, Pcna, H3c6, Ncapg2, Morc3, Zzz3, Ube2d3,
Caprin1, Asmt, Sft2d3, Tmsb10, Ptp4a1, Rnf168, Cdkn2d, Bicdl1, Fam168b, Cdc34, Epn1, Crebzf, Atf1, Pim1, H3c15, H3c14, Seh1l, Atad2, Taf6, Cnpy4, Mllt6, Hsp90aa1, Tcf15, Grb2, Srm,
Gatad2a, Tpt1, Nfatc2ip, Ero1a, Hexim2, Epc1, E2f3, Sulf2, Slc38a2, Ddx39b, Srsf1, Mybl2, Hlcs, Atp2a2, Tsc22d1, Qser1, Tob1, Rnf149, Rpl14, Ankrd11, Mreg, Rbpms, Nadk2, Smarca5, Aff4,
Rbmxl2, Dcaf1, Rps17, Psip1, Etnk1, Eed, Dynll2, D030056L22Rik, Usp37, Cnot9, Egr1, Srsf4, Rfx7, H4c6, Cdca7, Zbtb44, Dhx36, Prkci, Rbm15b, H2ac4, Wdr5, Lamp1, Sall1, Adam23, Ipmk,
Thap1, Dnajc8, Atp5if1, Ltn1, Racgap1, Nfyb, H2bc22, H2ac22, B230219D22Rik, Kif20a, Ext1, Brd8, Rnf146, Snu13, Gmeb2, Lypla1, Eapp, Slc25a40, Dbf4, Ccm2, Zfp384, Kcmf1, Cdc25a, Ski, Spred1,
Incenp, Zfp740, Csad, Tead1, Pbrm1, Nhlrc2, Dclre1a, Traf4, Dnmt3b, Cmas, Hs6st1, Hdgf, Casp8ap2, Usp1, Nfib, Coq2, Rcor2, Fam162a, Mix23, Anp32b, Anp32e, Mepce, Lbr, Cisd2, Slc12a2,
Khsrp, Urb2, Taf5l, Aebp2, Ppil1, Gtf3c6, Ubald2, Mbd3, Zmynd19, Rela, Colgalt1, Eif4g1, Arglu1, Csnk1g2, Gcn1, Smad7, Piezo1, Kif2c, Znrf1, Slc35e1, Zfp217, Lmln, Adipor2, Wwp2, Zfand2a,
E2f1, Foxp1, Pars2, Nt5c2, Sp1, Eif4e2, Etaa1, Grk6, Pcbp2, Hjurp, B3gnt2, A730008H23Rik, Map4k1, Eif3k, Pkd2, Fbxo30, Mamstr, Zfp292, Cenpb, Ptp4a2, Drap1, AI837181, Zfp280d, Ark2c, Pmpca,
Entr1, Wsb2, Rnf220, Mbtps1, Zfp91, Nup85, Lpxn, Gm3325, Ywhaq, Topbp1, Peli2, Carnmt1, Zfp512b, Purb, Oasl1, Klf10, Septin11, Gsr, Fbxl14, Plekha1, Pbk, Btaf1, Tbc1d10b, Mylpf, Brd4,
Lrrc8d, Ppp1r9a, Nrf1, Ercc6l, Hmgxb4, Marchf6, Lsm14a, Raph1, Pigl, Ncor1, Rcc2, Gmeb1, Paxip1, Mcm9, Galnt1, Zfp934, Aspscr1, Vars1, D17H6S56E-5, Il17d, Atxn7l3, Zfp808, Alyref2, Syncrip, Pank3,
U2af1, Pou3f1, Foxk1, Fkbp5, Ythdf1, H3c7, H2bc9, Ift27, Brca2, Nolc1, Akap7, Eif5a, Jade1, Ado, Smim19, Slc20a2, Ppp2cb, Yrdc, 1110065P20Rik, Kmt5a, Zfp639, Tada2a, H3c11, Bod1, Ltbp4,
Kpna3, Sars2, Mrps12, Hnrnpd, Spc25, Tm7sf3, Nudt4, Mmaa, Ccnf, Cstf2t, Mafg, Zfp518b, Ube2q1, Slc25a39, Trmt2a, Rdm1, Ranbp1, Haus4, Rpl3, Eif4enif1, Sephs1, Npepps, Fbxo42, A430005L14Rik, Iqank1,
Sack1h, Nacc1, Kbtbd8, Agps, Kbtbd6, Ssbp3, Ybx1, Gas2, Fancf, Ei24, Ccnl1, Pank2, Zwilch, Rpl4, Neil3, H2bc24, H2bc23, H2ac24, H2ac23, Fkbp4, Cntrl, Fignl1, Reep3, Zbtb25, Zbtb1,
Spindoc, Gls, Rock2, Myl12a, Ddi2, Tmeff1, Pomgnt1, Atxn2, Ddx3x, Tpst1, H2bc7, H2ac7, Setd6, D16Ertd472e, Fbxl5, Cd2bp2, Neto2, Nedd4, Mapk14, Irf2bp2, Zfp383, Set, Zfp219, Sart3, Iscu,
Spin1, Plxna1, Prim1, Cdc73, Siah1a, Nbr1, Brca1, Itga6, Cyrib, Senp2, Pip4p1, Nnt, Exosc2, Tnf, Mapkapk5, Mxd3, Otud4, Nup153, Ptp4a3, Ckap5, Mia2, Hspa8, Cmss1, Rtn4, Gan,
Atp1b3, Trim7, Tomm20, Plcb4, Jarid2, Anapc15, Ubqln4, Lamtor2, Paip2b, Hnrnpul1, Braf, Zfp689, Fzd5, Slc25a15, Zfp827, Plk3, Pagr1a, Pgp, Samd1, Rrm1, Iws1, Tmem258, Pidd1, Patz1, Fen1,
Ubl3, Sp3, Eri1, Fam120a, Fhip2b, Tex14, Fam117a, Marchf7, Fam76b, Elof1, Cep57, Ranbp9, Rpl17, Plekhf2, Atmin, Fxr2, Tacc1, Nap1l4, Fbxl20, Toe1, Mutyh, Lrrc58, Bend3, Sppl3, H2ac10,
Map2k2, Bod1l, Ctcf, Lsm6, Camsap1, Zfp341, Serbp1, Rfx1, Med9, Cmip, Zfp746, Zfp24, Rad21, Leprotl1, Pdik1l, Tdp1, Efcab11, Wnk1, Tapt1, Rad54b, Wbp4, Plk1, Mapk7, Gjc1, Elf1,
Slbp, Pvr, Elob, Coro1c, Actn4, Ubtf, Rassf3, Nsf, Mier1, Katnb1, Arid2, Tmem131l, Nudt3, Wdr1, Rpa2, Ran, Ehmt1, Tmem120b, Chaf1a, Zbtb8a, Usp5, Cdca3, Arhgdia, Usp34, Rps6ka2,
Zfp111, Polg, Strn3, Ap4s1, Rbfox2, Lemd1, Wdr53, Tra2b, Fbxo45, Esco2, Gclc, Tatdn2, Slc2a1, Pofut1, Plagl2, Pcif1, Amd2, Amd1, Kctd6, Skil, Usp24, Mb21d2, Klf5, Brd1, Rps6,
Prrc2b, Tent4b, Rnf111, H4c4, H3c10, H1f3, Dlgap4, Tlk1, Cbx7, Cic, Rap1b, Tex30, Vps26b, Usp48, Ncapd3, Adnp, Abhd17b, 1110059E24Rik, Pwwp3a, Angel2, Snx9, Phf20, Ssbp4, Schip1, Dusp5,
Ppp1ccb, Ppp1cc, Rbpms2, Naa50, Atp6v1a, Zdhhc3, Exosc7, Srd5a1, Nsun2, Mrpl40, Hira, E2f8, E2f5, Vma12, Tfeb, Poldip2, Nbeal1, Bard1, Pet117, Kat14, Eif1ad, Banf1, Slc15a4, Gna12, Ppp3cb,
Ppp1r14b, Lifr, Ep300, Cdk13, Hdac4, Arf6, Skp2, Lmbrd2, Ctbp1, Vps54, Slc9a5, Ppp2r5a, Fhod1, Dtnb, Ppp2r2d, Mapk1ip1, Fxn, Cul1, Zbed4, Tmub2, Tdg, Crem, Uhmk1, Ift140, Cramp1,
Cep152, Ube2q2, Nr4a2, Pals2, Ccna2, Adnp2, Zfp428, Epcam, Dnajc25, Prpsap2, Ppp1r16a, Fkbp9, Crk, Aven, Ahctf1, Ubap2, Prkaa1, H4c3, Srsf3, Sox12, Wdr89, Nutf2, Fam3c, Rictor, Kctd9,
Cdca2, Mkrn1, Rnf145, Fancl, Fam222a, Arid1a, Sik1, Usp7, Sp2, Csrnp1, Kif2a, Zswim7, Ttc19, Anapc5, Zdhhc5, Hbp1, Dek, Btbd2, Tubgcp3, Eif4h, Ppm1a, Pdk1, Pgap6, Kras, Cdk2ap1,
Slc7a1, Scfd2, Mcoln1, Suv39h1, H2bc4, H2ac6, Dhx9, Rest, Pafah1b1, Sptan1, Sbf2, Mtch1, Fndc10, Setd1a, Gnb1, Sav1, Knl1, Gatad1, Wtip, Srcap, Rbm33, Mta3, Pafah1b2, Marchf5, Cpeb3,
Cdc6, P4hb, Rnaseh2b, Azin2, Dnaja2, Tnk2, Kctd20, Eml4, Ankrd17, Znfx1, Rfc3, Zfp281, Ppa2, Nup205, Bclaf1, Sumo2, Stk24, Tmem259, Tbk1, Trim27, Tnrc6c, N4bp3, Kif13b, Lrp6, Lmnb1,
Dnajc21, Slc35e3, Xpo7, Arhgap21, Herpud2, Eif4e, Brpf3, Rfwd3, Lin9, Btbd1, Slc25a27, Mogs, Itpk1, Cyp39a1, Cox8a, Tarbp1, E2f7, Rps8, Ktn1, Cdc7, Ccp110, Bcl7b, Vdac3, Rcbtb1, Csgalnact2,
Rnf169, Kif13a, Zfp598, Rmi1, Hnrnpk, Ddx6, Cpsf6, Bzw1, Rab3gap2, Kctd2, Atp5pd, Wasf1, Coprs, Cdc40, Atad5, Rnf8, Polr3e, Ube2s, Zdhhc17, Zc3h18, Ptpn11, Bcap29, Pold3, Cdk2, Fam111a,
Tmem268, Pigv, Ube2i, Rpusd1, Chtf18, Arc, Ube3c, Inhbb, Dpysl2, Snrpd1, Mcm5, Smc4, Ppp2ca, Nmd3, Ift80, Evl, Chrna7, Cdk5r1, Zcwpw1, Tm9sf3, Azin1, Ercc6l2, Noc2l, H4f16, Itgb3bp,
Efcab7, Baz1b, Trim33, Dennd6a, C1qbp, Wdr41, Suco, Mthfd2, Tcte3, Dynlt2a2, Dynlt2a3, Ptk2, Poldip3, Pabpn1, Smad1, Fbxo5, Endog, Dyrk3, Shcbp1, Dnttip1, Cdkal1, Rrp1b, Ctnna1, Cbx2, Ash2l,
Cop1, Ptar1, Ldlrad3, Klf11, Fbxl19, Sod1, Septin7, Fubp1, Dnajb4, Sash1, Pwwp2a, Pithd1, Kmt2b, Arl5a, Agpat5, Ubtd2, Rpl10a, Nr2c2, Cyth2, Atp5mc3, Shld2, Klhl2, Glud1, Dazap1, Suz12,
Nipsnap2, Mllt10, Map4k3, Agrn, Nploc4, Zfpl1, Stag1, Kdm1a, Ddx27, Cdca5, H3f3a, H2bc13, H2ac13, Depdc7, Oard1, Nfya, Casd1, Ncor2, Map4k4, Hmox2, Tbl1xr1, Stmn1, Uhrf1, Taf10, Nub1,
Pde7a, Bola3, Zfp644, Zfp395, Rimklb, Gnai2, Sfrp1, Dedd, Hhex, Clptm1l, Ino80d, Ing1, Ube2j2, Rapgef1, Epm2a, Eif1b, Scaf1, Rac1, Dcun1d1, Acot12, Ube2k, Smim14, Pus7, Akap11, Ppp1r2,
Kansl3, Ing3, Ing5, H2bc3, Acot7, Kctd12, Gm3604, Specc1l, Larp1, Gins2, Matr3, Kat2b, H1f4, Cnpy3, Fmr1, Neurl4, Csnk2a2, 2810408A11Rik, Rpn2, Ppp1r12a, Mroh8, Zdhhc18, Tedc1, Nr2f6, Adss
